Organism: Homo sapiens
Source: Enrichr library Pfam InterPro Domains
Set type: genes whose proteins contain a domain or belong to a family
Resource: ftp://ftp.ebi.ac.uk/pub/databases/interpro/

Genes (29):
- DPM1 (dolichyl-phosphate mannosyltransferase subunit 1, catalytic)
- GALNT10 (polypeptide N-acetylgalactosaminyltransferase 10)
- GALNT5 (polypeptide N-acetylgalactosaminyltransferase 5)
- GALNT9 (polypeptide N-acetylgalactosaminyltransferase 9)
- HAS1 (hyaluronan synthase 1)
- GALNT2 (polypeptide N-acetylgalactosaminyltransferase 2)
- IPR001173
- GALNT13 (polypeptide N-acetylgalactosaminyltransferase 13)
- UGCG (UDP-glucose ceramide glucosyltransferase)
- HAS3 (hyaluronan synthase 3)
- GALNT17 (polypeptide N-acetylgalactosaminyltransferase 17)
- GALNT12 (polypeptide N-acetylgalactosaminyltransferase 12)
- GALNT8 (polypeptide N-acetylgalactosaminyltransferase 8)
- GALNT18 (polypeptide N-acetylgalactosaminyltransferase 18)
- GALNT7 (polypeptide N-acetylgalactosaminyltransferase 7)
- GALNTL5 (polypeptide N-acetylgalactosaminyltransferase like 5)
- B4GALNT1 (beta-1,4-N-acetyl-galactosaminyltransferase 1)
- ALG5 (ALG5 dolichyl-phosphate beta-glucosyltransferase)
- GALNT4 (polypeptide N-acetylgalactosaminyltransferase 4)
- GALNT11 (polypeptide N-acetylgalactosaminyltransferase 11)
- QTGAL (queuosine-tRNA galactosyltransferase)
- GALNT3 (polypeptide N-acetylgalactosaminyltransferase 3)
- GALNT14 (polypeptide N-acetylgalactosaminyltransferase 14)
- HAS2 (hyaluronan synthase 2)
- GALNTL6 (polypeptide N-acetylgalactosaminyltransferase like 6)
- GALNT1 (polypeptide N-acetylgalactosaminyltransferase 1)
- B4GALNT2 (beta-1,4-N-acetyl-galactosaminyltransferase 2 (SID blood group))
- GALNT15 (polypeptide N-acetylgalactosaminyltransferase 15)
- GALNT6 (polypeptide N-acetylgalactosaminyltransferase 6)

Set: Glyco trans 2
